Organism: Homo sapiens
Source: DSigDB
Evidence: ChEMBL activity

Targets (2):
- ALDH1A1 (aldehyde dehydrogenase 1 family member A1): Potency 12589.3 nM
- EHMT2 (euchromatic histone lysine methyltransferase 2): Potency 14125.4 nM

Compound: IODOFORM
